positive regulation of white fat cell proliferation
Homo sapiens, Gene Ontology annotations

Any process that activates or increases the rate or extent of white fat cell proliferation.

Identifier: GO:0070352
Synonyms: positive regulation of white adipocyte proliferation; positive regulation of white adipose cell proliferation; up regulation of white fat cell proliferation; up-regulation of white fat cell proliferation; upregulation of white fat cell proliferation
Parent terms: is a positive regulation of fat cell proliferation; is a regulation of white fat cell proliferation
Regulates: positively regulates white fat cell proliferation
Aspect: biological process
Evidence codes: IEA electronic annotation; IMP mutant phenotype

Genes annotated directly (1):
- VSTM2A (V-set and transmembrane domain containing 2A): involved in, IMP PMID:28052263; IEA
